Organism: Homo sapiens
Source: Harmonizome dataset Pathway Commons Protein-Protein Interactions
Set type: interacting protein
Association: protein-protein associations from low-throughput or high-throughput protein-protein interaction data
Measurement: association by data aggregation

Genes (2):
PKN1, TK1

Gene set: NEUROD2
neuronal differentiation 2. This gene encodes a member of the neuroD family of neurogenic basic helix-loop-helix (bHLH) proteins. Expression of this gene can induce transcription from neuron-specific promoters, such as the GAP-43 promoter, which contain a specific DNA sequence known as an E-box. The product of the human gene can induce neurogenic differentiation in non-neuronal cells in Xenopus embryos, and is thought to play a role in the determination and maintenance of neuronal cell fates. [provided by RefSeq, Jul 2008] (NCBI Entrez Gene Database, 4761)
Link: http://www.ncbi.nlm.nih.gov/gene/4761
